Benign Essential Blepharospasm
Rattus norvegicus, Rat Genome Database disease ontology annotations

Identifier: DOID:9002584
Synonyms: Essential Blepharospasm; Eyelid Twitching; Primary Blepharospasm; Spasm of Eyelids
Parent terms: is a blepharospasm
Evidence codes: ISO sequence orthology

Genes annotated directly (1):
- Drd5 (dopamine receptor D5): ISO from CTD | susceptibility, ISO from OMIM
